# Chronic Chagas' disease

Organism: Homo sapiens
Source: Enrichr library DisGeNET
Set type: genes associated with a disease
Resource: https://www.disgenet.org

Genes (19):
CCR5, CTLA4, FCN2, GEM, HLA-DRB1, IFNG, IL10, IL18, IL2RA, ISG20, KIR2DL2, KIR2DS2, KIR3DL1, KIR3DL2, MASP2, MICA, PDCD1, RBM45, TRIM21
